# adenosine catabolic process

Organism: Sus scrofa
Source: Gene Ontology annotations
Aspect: biological process
Evidence codes: IBA biological aspect of ancestor; IEA electronic annotation; ISS sequence or structural similarity

The chemical reactions and pathways resulting in the breakdown of adenosine, adenine riboside, a ribonucleoside found widely distributed in cells of every type as the free nucleoside and in combination in nucleic acids and various nucleoside coenzymes.

Genes annotated directly (5):
- ADA2 (adenosine deaminase 2): involved in, IEA; IBA; ISS
- URAD (ureidoimidazoline (2-oxo-4-hydroxy-4-carboxy-5-) decarboxylase): involved in, IEA
- MAPDA (N6-Methyl-AMP deaminase): involved in, IBA
- ADA (adenosine deaminase): involved in, IEA
- XDH (xanthine dehydrogenase): involved in, IEA

Identifier: GO:0006154
Synonyms: adenosine breakdown; adenosine catabolism; adenosine degradation
Parent terms: is a adenosine metabolic process; is a purine ribonucleoside catabolic process
